Organism: Homo sapiens
Source: Human Phenotype Ontology gene annotations

Genes with this phenotype in their diseases (6):
- COG8 (component of oligomeric golgi complex 8): COG8-congenital disorder of glycosylation (OMIM:611182, 1/1)
- NOG (noggin): multiple synostoses syndrome 1 (OMIM:186500, 1/5)
- HEPHL1 (hephaestin like 1): pili torti-developmental delay-neurological abnormalities syndrome (OMIM:261990, 1/1)
- ZRSR2 (zinc finger CCCH-type, RNA binding motif and serine/arginine rich 2): orofaciodigital syndrome 21 (OMIM:301132, 1/7)
- FRA10AC1 (FRA10A associated CGG repeat 1): neurodevelopmental disorder with growth retardation, dysmorphic facies, and corpus callosum abnormalities (OMIM:620113, 3/5)
- RAB3GAP2 (RAB3 GTPase activating non-catalytic protein subunit 2): Warburg micro syndrome 2 (OMIM:614225, 1/1)

Phenotype: Clinodactyly of the 4th toe
Bending or curvature of a fourth toe in the tibial direction (i.e., towards the big toe).
Identifier: HP:0011918
Parent terms: is a Toe clinodactyly; is a Deviation of the 4th toe
